# TG(20:4(5Z,8Z,11Z,14Z)/20:4(5Z,8Z,11Z,14Z)/o-18:0)

Organism: Homo sapiens
Source: Harmonizome dataset HMDB Metabolites of Enzymes
Set type: metabolite
Association: protein-metabolite associations by manual literature curation
Measurement: association by literature curation

Genes (34):
MGLL APOA4 PNPLA4 PNPLA3 LIPG LPL MOGAT2 CEL APOA5 LIPC MOGAT1 APOE SLC27A1 PLB1 CETP LIPA APOB LIPF CPT2 MTTP P4HB PNLIP CPT1A LIPE CD36
APOC3 PNLIPRP1 DGAT1 PNLIPRP2 CPT1B APOA1 DGAT2 CES1 MOGAT3

Link: http://www.hmdb.ca/metabolites/HMDB54231
